Gene set: thymus development
Species: Homo sapiens
Database: Harmonizome dataset GO Biological Process Annotations 2023
Description: The process whose specific outcome is the progression of the thymus over time, from its formation to the mature structure. The thymus is a symmetric bi-lobed organ involved primarily in the differentiation of immature to mature T cells, with unique vascular, nervous, epithelial, and lymphoid cell components. (Gene Ontology, GO_0048538)
Link: http://amigo.geneontology.org/amigo/term/GO_0048538
Set type: biological process
Association: gene-biological process associations from curated gene annotations
Measurement: association by literature curation

Genes (14):
- ZBTB1 (zinc finger and BTB domain containing 1)
- HES1 (hes family bHLH transcription factor 1)
- TBX1 (T-box transcription factor 1)
- SHH (sonic hedgehog signaling molecule)
- FADD (Fas associated via death domain)
- RIPK3 (receptor interacting serine/threonine kinase 3)
- SOD1 (superoxide dismutase 1)
- HAND2 (heart and neural crest derivatives expressed 2)
- FOXE1 (forkhead box E1)
- AIRE (autoimmune regulator)
- FGF10 (fibroblast growth factor 10)
- SIX1 (SIX homeobox 1)
- EPHB3 (EPH receptor B3)
- TGFBR1 (transforming growth factor beta receptor 1)
